# r4 part of ventral lateral lemniscal nucleus

Organism: Mus musculus (genes given as human orthologs)
Source: Harmonizome dataset Allen Brain Atlas Adult Mouse Brain Tissue Gene Expression Profiles
Set type: tissue
Association: gene-tissue associations by differential expression of gene across tissues
Measurement: gene expression by in situ hybridization

High expression (755):
MOGS HSF2BP SLC7A2 CIDEA KCNH6 TSC2 ASPRV1 SGCA TPD52L3 RBM46 ERICH1 ZNF790 BRIX1 PWWP2B MVB12B ZNF800 ICAM4 LRRC14B TRAF1 NEUROG1 KCTD15 ABCD1 CYB5D1 KAT2B WDR41
PRRT4 EXOC2 BUD23 GET3 FKBP11 KATNIP CDCP2 GABRP MAP3K13 RGL2 SAMD3 OR51I1 TGM1 ASB12 BTF3L4 SACK1B ZSCAN21 C19orf81 SPMIP9 MPV17L2 TPGS1 DHDH UPF3B DLGAP5 RASSF6
P2RY2 ZNF335 NUDT7 NSUN2 FES G2E3 POMT1 TATDN1 POPDC3 FAABTP LSM4 ZFAND2A LDHC TOPBP1 PPL LENG1 TBC1D2 WDR5B ARHGEF18 GPR143 DIS3 STAT2 KDM2B CLPB PPP1R3G
MUC6 GZMH SFTPD ARMCX2 MPST ARL14EPL GDAP2 RAB8A FLNC WWC2 NUBP1 GPAA1 DNAJC15 TBC1D21 TNFSF14 ZBTB25 YTHDF3 MRPL12 LMO1 GMNN TOB2 RNF113A PEX16 RPRD2 ZMAT5
CUEDC2 FAT1 LRRIQ4 GFRA4 DDX51 TMIGD1 AP4B1 ATP10B LYSMD1 GALK1 COL14A1 GRAP RUBCN NFATC2 RAP1GAP2 PRAM1 ATPSCKMT STC1 UPK3BL1 TRIM47 BANK1 RABEPK CFAP221 TSKS PRELID3B
MTIF3 SYT15 PAPLN AGMAT TSEN2 FARSA TTLL9 FGD6 TUBB2A ADAMDEC1 ITPRIPL1 KCNQ4 MARCHF1 MAP3K11 RAB3IL1 TRAPPC2 LRBA IL33R MAP1A MME CPNE1 BPGM REG3A CBLIF PARP3
ADAM9 S100A14 USP25 CPT1B BPIFB6 OR7C1 AQP9 EIF1AX B3GALT4 MPLKIP SOWAHD VAX2 SLC4A9 HOXD9 ZNF48 IL17RB MAK16 RNASEH2A VWA8 ARRDC3 HSD3B2 GSDME ZNF296 PRR14L STYXL1
KRT13 GNGT2 TMEM80 ZGRF1 NINJ2 AGPS ACER2 EHMT2 SLC7A6 MSL2 DNAJB8 ACOXL NEK5 SAMD11 ETFBKMT NAV1 CPLX4 MRPS35 AKAP10 GFI1 SMG9 LOC390937 SLX4IP PPP4R1 TSLIG3C
SLC7A10 ZDHHC19 GTF2F2 ZFP30 NDUFB4 ZCCHC2 MRPS22 HSD17B2 TMPRSS5 MRPL51 GOLT1A KLHL24 SPDYA MMP1 TTN HSPB2 OR52B4 MON1B NDUFAB1 HMG20B SDR39U1 CCDC198 CEP290 LETMD1 RPL37
TEX26 ITPRIP DNAI7 TIGD3 ARID5B STK31 ZDHHC3 TNK2 ADAMTSL5 SLC25A45 G0S2 COPE ADGRG7 FN3K CBR1 LIPM TJAP1 CA1 FOXR2 WDR76 TIMM9 SCP2 PHLDA2 SLC9A1 EID3
TRIM54 ACE2 ACSM5 INA SLC34A1 VAC14 ADAMTSL3 PFN2 TMEM273 TAF6L ALKBH4 CAPRIN1 P2RX3 LBH MTRR SORCS3 DUS1L SPTY2D1 DHX34 USP6NL NTMT1 SLC19A3 TRAPPC1 PDCD11 QTRT2
ERP27 MAPK8IP2 XIRP2 SMURF1 SIAH3 LY6G6D PRMT2IP ALS2CL RPA2 KCNA10 UFSP2 CRYGD PPP1R14A B3GNT7 CDC5L FBP1 ABCC12 MACROD1 RARS1 FASTK CCL3L3 GSDMD CDK15 LRP3 KIAA1614
CEP250 PFN3 RAB4B DPAGT1 MATN3 PAIP2B EIF5B CISD2 NDUFB9 CASP8 PLS1 TEPSIN CASP14 VEZF1 GSTM4 CCR9 ZNF511 BORA TIMM10B UFD1 TMEM219 TMEM207 ATP5PF CD200R1 LRFN3
CDAN1 CMC1 PPA1 XKR6 CRYGN DNAJC24 ZCRB1 MIEN1 GRM8 DNAAF11 DYNLT1 RCAN2 GRHPR GNAT1 GLRA4 MRAP2 WDR75 SNTB2 SNX20 ODF4 CCDC8 UBQLNL FLT4 POU2AF2 ITGB4
STK11IP TMEM147 RXRB RAB7B BCL7B OSBPL6 COX16 RRP12 TALDO1 FNDC10 C11orf52 SHISAL2B TMEM53 NOL6 SERPINA12 RELB LOXL3 COQ10B PIAS4 TMEM120A TMEM229A SLC2A8 NR1D2 CD48 PNPLA2
EDF1 OMA1 OPN1LW POLE3 YBX2 MOCS3 FHL5 FAM228A CNN1 CDCA7 TCF15 GTF2A1L CD302 TMUB1 SALL4 RGS6 CDV3 RNASE4 CASR SEC11C STIM1 TBC1D31 KRT25 CPN2 DHRS3
HYCC1 CYCS SART3 PAPPA TNNI3 NR6A1 BLMH CEP41 MAP1B RANBP17 FTSJ1 SMAD7 MZT2A LYPLA1 HFE CYP1A2 KCNRG GTF3C5 GXYLT1 HSD17B13 IL7 IGSF3 RFC1 NUTF2 RDH14
ZNF750 MNAT1 C1R TRIM39 MRPS21 INO80D SOCS5 WDR46 DVL2 GPSM1 RHOG GNMT TSFM MSLN PRMT3 SYNJ2 ARRDC1 ASB1 C1QTNF5 MIA2 LLPH TFB1M SEMA7A ZZEF1 DTYMK
NOP9 CDHR3 OLFML2B ZNF263 PGLYRP2 ATXN7L2 SLC29A2 ACTC1 PLIN4 OAS1 ENTPD7 CCRL2 ARRDC5 CDX2 YWHAZ AGAP1 C10orf88 MAT1A GRP COQ7 LIG3 CPLX1 PROKR2 TRNT1 BPIFA2
NDUFB7 DPPA4 SPSB2 ORC1 CD22 WIPI1 CDK2AP1 PNKP IMMP2L CCDC85B NME1 SYK LZTS2 DDIAS LMO2 VSX1 MTRES1 CLUH TMEM231 KLK7 SNX8 P2RY10 CADM4 NEFH PRSS23
THOP1 GUCD1 CDYL2 GSTM3 MFAP5 SH3BP1 CTSB AEN LIPF TTC36 TMEM150B KLHDC9 NFASC ADAMTS7 FAM199X MMP19 UCKL1 RUNDC1 CYP2U1 LRRN4CL CREM TUT4 HIGD1A METTL14 PARD3B
NUAK1 EID2 SP7 KCNJ14 DET1 VIRMA VSIG10L SMAD2 DBX1 DHPS VILL RETSAT SERPINB1 TRIB3 MAPK6 STEAP4 BFAR OCEL1 OSBP MAB21L1 MMP13 MRPL39 IFT172 RABGEF1 STX6
EIF6 S100A4 CCDC22 SDHD C8orf33 GCGR ACSL6 AZGP1 EFEMP2 NME6 MRPS9 TMCO6 TMEM50B CKM HMOX1 THRSP CARNS1 MS4A5 NDUFS6 MRPL20 TAOK3 ADAT2 PGR APOH ENOX2
ATP1B3 COLEC10 NDUFV2 CLEC4A GHITM SNU13 ETAA1 PCYT2 EMILIN3 TUBB4A LRRC61 PHF1 LYPLA2 EMILIN2 ZC3H11D TAS2R4 ZHX2 METRNL SURF2 MOB1B PFDN2 ANKRD11 DMAP1 TMEM174 ZNF2
WDR86 FAM13C MROH6 IL12B CPD CPSF2 SEBOX KCNJ1 ANGEL2 LUC7L COX10 SIRT5 CDC42EP1 UNC119 RBM18 QDPR SIGMAR1 IKBKB STAP1 MFAP3L ERICH6B CPA2 CLTA STAMBPL1 ABCA3
CYP4F8 UAP1 CUL4A BCAT1 ZNF839 NPFFR2 ANK1 LARP7 FPGS PDGFB MSR1 CALML5 UBE2M DCAF15 CGNL1 RND3 GLIS1 SSPN PHF23 BPI VEGFB AREG HES6 SMU1 PTDSS2
SEZ6L2 PHRF1 MAP7 PIPOX PTGES3 SLC6A9 MLXIP ATP6V1H YTHDF2 NEUROD4 LGI2 MSANTD3 FAM89B EFR3A TMEM71 TMEM125 TMEM14C DTWD2 THEM5 ARHGAP35 UBLCP1 NGDN TTYH2 OAZ2 CGRRF1
WNT8B GLTP VWA5B1 ATP5MJ TNNI1 MRPL45 BCL2L13 WWOX SLC45A3 GLE1 TBC1D10B NRG4 EXOC3L1 CMC2 SLC38A2 DBP CCDC93 GPN3 RPS6KB1 SUFU UBE3D EMG1 PIK3C2B ZNF518A RIOX1
MARCHF2 ARHGEF10 CD14 IP6K3 PRRG2 WEE2 ISG15 GRK4 TEAD4 BBLN ACTB SLC36A1 SHC4 ITPKB GLB1L ZWILCH MRGPRX2 SH3RF2 FBXL18 RAB13 DMRT3 DNAJC18 DDRGK1 COQ10A LUZP2
S100A16 LCOR SLC25A12 FAM168B ACSL3 BLVRA HAGH ENO3 SNRPA1 FBXO32 PAFAH1B1 LRPPRC COX17 VPS53 PRP4K ETFDH TM2D1 ADAMTS4 APLP1 TRMT11 EFR3B ABCA1 RPTN ALDOC LIME1
MANBAL SH2B2 N4BP3 KLF11 STK24

Low expression (732):
GALNT15 SH2D6 FOXC1 ADAMTSL1 CD53 PCDHGA3 ALOX12 MRO FSHR ADGRD1 ADAM32 FXYD3 TCEANC SH2D7 AP1S3 C1QTNF9B NHLRC2 DTL SMAGP NPAS2 MPP7 CSTF3 STAG3 KAT2A SNAI3
OSR2 OR2T6 SERPINA7 PREX2 PRPF38B KL DDX6 SLC39A1 ALG3 RNF169 SAR1A TMEM217 MIXL1 SPHK2 KCTD20 CNOT8 KLF6 SLC46A2 LAMC2 MAN1C1 GPR20 NRROS DCLRE1A SNX33 OR1B1
CDC6 GOLGA2 STUM MAP3K19 CYLD SPG21 CHCHD4 SFXN3 TMEM263 CLMN FLVCR1 SEMA3G TSLIG2 ERBIN GTF3C4 FAM124A AWAT1 SYT16 HPCAL4 STRA13 SYCP1 ZNF865 DZIP3 DUS4L CIMIP4
ITCH PALM3 RNF41 PGK2 RNH1 NEB ADAMTS20 GAS2L3 NPFF SCML4 OR1Q1 SEMA4C ID2 ARMC2 ARGLU1 GPR33 UCHL5 TMEM139 UHRF2 SNX31 EGLN1 PTCRA PPY ALOX12B COL4A1
C12orf57 RECQL4 FAP AK7 PRDM14 NDP NRARP PSMD8 INCENP RAB3D TVP23B NCCRP1 FBXL19 ACTL9 LOC102288414 PBX2 ACKR2 DEUP1 SP2 PPIL6 GABRG3 PSME1 NEUROG2 COG3 INS
LTBP1 LMTK3 SEC14L3 KDM2A PSME3IP1 SELENON RFX6 RPRM DXO STON2 DDOST P2RY1 ARSB REG1B PTPRA HNRNPF EPHA2 ADAP2 KPTN OPN3 HFM1 ZNF641 PRSS57 SNRNP40 C12orf60
METTL3 CYP4F2 FER1L5 SEPTIN5 MRGPRX4 CLTRN PIBF1 SLC9A4 GPR132 AJAP1 LIAT1 KCTD14 SLCO2A1 CXCR1 OTOR GNRHR MARVELD1 VRK1 KYNU OTUB2 CPNE7 NPNT RALGAPB CCDC117 GAS2L1
SUCO PRKG2 CBR4 MSX1 FAM53C TMEM237 F13A1 L3MBTL3 SREK1 PDX1 QSOX2 RNF215 ZBTB37 SLCO6A1 MEIOC SLC25A44 PGC DYDC2 SKA1 ACSS1 ZC4H2 SEC24D PDCD4 ANKRD34A ARMC10
NT5M KDM6A FGF13 SHOX2 MRPL11 AP3B1 INTS15 TERB1 NUMBL CDHR1 BIN3 IL5RA HPSE2 SEPTIN1 TRIO DNTTIP1 GNB4 SUPT5H MC3R SYNPO SERP2 PAQR6 PLEKHA4 RYBP CSNK2A2
IL17RE SSR4 PARD3 MRPL40 SASH3 KCTD12 NKPD1 KHSRP CCDC138 TBC1D1 MERTK SIL1 RGS12 ESR2 CDH12 IGF2R PEX2 GPR35 DNAH1 AMPD1 FSTL4 SP3 JADE2 KREMEN1 GABRB1
GPR3 FEM1B ZNF551 TEX28 IRF5 CBFB SRARP ATXN7L1 VPS33A TOR3A CLEC4G LZIC CEP95 HIPK2 HDGFL2 FKTN TLNRD1 ARHGEF25 C12orf56 CDK5RAP3 ZFP28 CLK4 COG4 TMEM82 L3HYPDH
EHD2 NWD2 BOC MTRF1L LYG2 H2AC15 FAM167A YPEL1 ABCC4 FAM110D DENND4C ZSWIM8 ZMYND8 CLCN1 DAO PPP1R3B ZMYM3 FJX1 MAN1B1 DAGLA TRIM40 EIF5A CDK5 DCTN4 TMPRSS11E
RBBP4 AS3MT TOLLIP KCTD21 UNC5D CHST11 BARX2 HYOU1 ZNF786 THEMIS TFAM NMRAL1 MMD GHDC SIX5 SGIP1 RPRD1A CFAP157 C11orf96 NOP58 MEAF6 YTHDC1 ADCY5 TICAM1 CFAP97
BARHL2 ZKSCAN1 COG7 C8orf76 RASAL3 WSB2 CFP RAB12 RBM7 ADNP TEX44 GARNL3 BRD2 RCVRN ZDHHC14 NOC4L KCNN3 NLGN3 HPS1 AMELY ISM1 KCNF1 FMN1 TCFL5 GIGYF1
OR5J2 STAT4 HEG1 RAD51C TLE4 SRSF7 SHC2 FAM174A EFCAB6 IPO5 GIPR UTP18 ALDH6A1 OR6A2 KXD1 LYPD5 NT5DC3 ACVR2B PIGM RAB28 GRIA1 CCDC177 SNX30 PAQR3 SAFB
CPNE2 TAF6 TSNAX SLC22A16 SH3BP5 RWDD3 OR4K2 WASHC4 SH3GL1 ADAMTS18 NUS1 SMPD3 ACVR1B PDZRN4 PHF3 GALC PDSS1 DNMBP SERAC1 PEX7 FLRT3 PPP1R3D HENMT1 HYKK FAM161A
CDCA8 RB1 FILIP1L SESN2 OPHN1 LMBRD2 ATP13A1 ARHGAP32 PLEKHA5 RUSF1 FITM1 CEL ZDHHC16 HS1BP3 ALDH4A1 GBX1 PNMA2 SETX DRC9 IZUMO1R SACK1C MAP3K5 ZC3H11A PGBD1 MBD2
PPP1R12A RTTN FCGBP UBA2 GPRIN1 HIC1 AP3D1 ANXA1 DIDO1 TBX10 TJP1 AMN1 PMCH MTCH1 LCMT2 SLC36A2 ZNF585A HARBI1 DERL3 TMTC3 RGN TRIM11 PTPN5 DPY19L3 PPP4R3B
ECM2 LAMP3 POU5F2 RGMA MIER2 LFNG SH3BP2 C16orf96 KMT2C SH3RF1 UTP25 SNRNP200 PALMD SEC16A NLRP2 MRPL27 HGS PPP1R11 CEPT1 ATF5 SAMD5 RS1 NLN EPHA3 CYRIA
CNTNAP3 ALKBH8 IFT88 ZNF445 NEO1 OTUD4 ACMSD AIMP1 SRSF6 C4orf46 WFIKKN1 FXYD7 GM2A CAP2 TRUB2 FGD5 ADORA2B NCBP2 RCN1 BBX ZNF496 ZNF182 NAP1L3 SPAG16 HSPA2
GLMN TMEM177 NACC1 PNN R3HDM4 C11orf58 CFAP53 UGT2A3 TDO2 DNAH2 SSPOP NTN4 PPP3CC GLCE PRKX PHACTR2 H2BC17 SLC71A2 FBXO42 LARGE1 MMS19 URM1 EPHA6 CLP1 TBATA
SNAI2 CPSF6 CAMK1 OSGEP XRRA1 ANKRD52 MAN2B2 AP3M2 DNTTIP2 CHRAC1 ZNF579 HUS1 CCDC90B SS18 CYP2C18 RUNX1 FOXF2 SRI RPGR SETD3 NMU DCAF11 MGST2 CYTL1 AQP2
LURAP1 SUSD5 CTDSP2 NKTR ACTRT3 LY86 RAI14 MPHOSPH10 CRMP1 ZNF622 PRR14 CRIP3 CYBB WDCP LIN7A FSD2 MTHFD2L SLC1A3 YBX3 TET2 ANAPC7 SNTA1 CNST RER1 GRIP1
DHX40 PCMTD2 KIAA0319 ZIC5 TRIM14 SNX10 ARHGAP26 ADAM18 DLG5 H2BC18 LAG3 CEBPD ABTB1 CTSG PUM2 MYH13 FAM229B POF1B CENPO TRPV1 PEX11A AGL DHTKD1 WIZ HOXB1
ARPC5 UBTF SLC25A21 KCNG3 NBEA SLCO2B1 NHEJ1 IGFBP4 EMC10 SETDB1 GNA12 MYEF2 CNOT10 NCOA3 INTS14 SH3RF3 GPR50 OR8D4 ANAPC16 COMMD3-BMI1 ARL4A GFER SYT5 NET1 COLGALT1
ARK2C CPSF1 ABRAXAS1 UBE2B RIN1 PICK1 SH2D1A KRT84 EQTN GNG12 HECTD4 DEFB116 PDE7B S100A8 TBC1D7 FUCA1 GOLPH3L CCDC63 FBXL16 AMT CACNB1 MRRF PCDHGB4 ASH1L DNM1
JPT2 BRCC3 ZBTB2 ANKS1B NAGS FKBP10 ANKRD6 HNRNPC SH3PXD2A ASTN1 PEAR1 CD300LB HAO2 GCFC2 UNC80 DNAH9 CIMAP1A KRTAP13-2 EMC2 PIGX SPAM1 AGAP2 DBX2 NSL1 PAK4
KRT18 SLC39A6 WASF1 STOX2 C5orf34 DRD1 PEX26 PKNOX2 ZNF668 ARL6IP5 SARAF SGMS2 COL9A3 ASIC3 PTPDC1 CRYL1 GRB2 VGLL3 TP53I11 PPP1R2 TMEM169 ARMC12 ZNF597 METTL8 TTPAL
PPP1R1B B4GALT4 CPS1 KLF13 TBX4 SLC35B3 DACT1 SELENOS MET LAX1 INTS11 KAT7 GBE1 CYYR1 GDF10 SMURF2 APLP2 VRTN P2RY6 ATP2B1 KMT5B PRDM16 HEY1 RETREG2 SNRPD1
MESD PREX1 KCNA4 RIPOR2 FBXL3 MMP12 C8G
